Disease: ectodermal dysplasia and immunodeficiency 1
Species: Xenopus tropicalis
Database: Alliance of Genome Resources disease annotations
Description: An ectodermal dysplasia and immunodeficiency that is characterized by onset of recurrent severe infections due to immunodeficiency in early infancy or in the first years of life and that has material basis in hemizygous mutation in the IKK-gamma gene (IKBKG) on chromosome Xq28.
Identifier: DOID:0081078
Synonyms: anhidrotic ectodermal dysplasia with immunodeficiency, osteopetrosis, and lymphedema; EDAID1; OLEDAID; XHM-ED; X-linked hyper-IgM immunodeficiency with hypohidrotic ectodermal dysplasia
Parent terms: is a CD40 ligand deficiency; is a ectodermal dysplasia and immune deficiency; is a osteopetrosis; is a lymphedema
Evidence codes: IEA electronic annotation

Associated genes (1):
- ikbkg (inhibitor of nuclear factor kappa B kinase subunit gamma): implicated via orthology, IEA based on IKBKG (Hsa)
